# ZHX1 (zinc fingers and homeoboxes 1)

Organism: Homo sapiens
Source: ChEA3 tissue library, circulatory
Content: genes co-expressed with the factor in samples of this tissue

Co-expressed genes (300):
POLK, UBE3A, PPP1R12A, NEK1, CFAP97, FER, ZDHHC17, IFT80, RAB11FIP2, LRRC58, CREB1, DCAF17, CHIC1, ZBTB41, SMC5, OSBPL8, DCUN1D4, SMAD5, MED13, GK5, FBXL3, SLC25A46, DNAJB14, CLOCK, MTX3,
APPL1, CDC73, SP3, EEA1, BLTP3B, DCUN1D1, CUL5, HCFC2, EPS15, PJA2, PPP4R2, ACAP2, GTPBP10, PPM1A, ZNF605, SLC35A3, PPIP5K2, TAOK1, DTWD1, RBAK, SNX13, XIAP, RBM27, SAMD8, TBL1XR1,
UEVLD, THAP6, CCDC91, MYSM1, SREK1, ZNF25, ERBIN, STK3, ZNF148, OXR1, REV3L, CCDC186, MIA3, TSNAX, CHM, CNTLN, RUFY2, SPOPL, ZBTB11, MINDY2, GTF2A1, USP33, HYCC1, DPP8, SLAIN2,
EVI5, ZNF780A, ZNF626, MDFIC, GOLGB1, THAP5, TMEM106B, XRN1, FBXO3, ZNF470, NCOA2, ZNF644, ZNF224, TUBE1, PYGO1, FEM1B, ZNF37A, USP45, POLR2M, SIKE1, PTAR1, AHR, NCOA3, METTL15, ZNF441,
RUFY3, TTC39B, SOS1, ARHGAP42, RAD50, ZKSCAN8, TRIM33, EPM2AIP1, CCDC66, APOL6, NF1, ANKRD13C, RBMS1, ZNF548, FBXO30, VCPIP1, PCNX4, C1GALT1, SECISBP2L, SPPL2A, CTDSPL2, TMEM67, MAML2, MKLN1, ZFYVE16,
SLC2A13, PIK3CA, CHD9, AKAP11, LYSMD3, ZNF568, TMOD2, ZNF12, TTC14, DYRK2, ASH1L, DAAM1, VPS54, DNAJC27, FMR1, NUFIP2, C21orf91, KRR1, DTWD2, ATRX, ANGEL2, DPY19L3, ZNF546, PUS7L, STX17,
USP47, DICER1, STXBP4, BMPR1A, PGAP1, ZFC3H1, FAM13B, MYO9A, TRIM23, PRDM5, PURA, CRYBG3, ZNF654, ZNF621, KRABD5, PDE8A, TRMT13, ARIH1, TERF1, LNPK, GPATCH2L, IBTK, ALG11, PURB, TBC1D12,
RBM26, BEND6, MON2, TBC1D23, SAR1B, CILK1, IL6ST, BDP1, PBX1, EPS8, PPP4R3B, USP15, RIF1, FRS2, ZNF197, TMEM167A, ZNF252P, LIN7C, SCAF11, BMI1, ZNF655, LYRM7, UBXN2A, DBT, ZNF24,
PCGF5, BCLAF3, ZNF615, KIDINS220, PTEN, STAM2, PANK3, FBXL4, FAM76B, BBX, SOS2, MLH3, ARID2, DMXL1, BTAF1, HECTD2, SHOC2, HELZ, TASOR, PIK3C3, ABCD3, ATG2B, RNASEL, ERCC6L2, THOC2,
ZNF480, ZNF440, CA5B, ATXN7, GABPB2, USF3, ADD3, PHF20L1, ROCK2, CPLANE1, ZNF780B, ABCA8, CEP350, ZNF800, NPHP3, ATF2, SOCS4, U2SURP, SLC25A16, RLIM, GOLGA4, CYP4V2, KLHL15, EBF1, SMAD4,
HACE1, ATAD2B, FEM1C, PEAK1, BMP2K, ZNF788P, RBPJ, TRIQK, VAMP4, CAPN7, CDKL5, DNAL1, CAMK2D, MOB1B, GOLIM4, YTHDF3, PPP1CB, TPTEP1, THUMPD1, CCSER2, DHX36, AGO3, ZNF566, NAA25, ZNF529,
SHPRH, PPP1R2, ZNF667, BRAF, SENP6, ZNF558, TET2, ZNF638, ZNF639, SPAG9, SESTD1, RGPD6, FSD1L, TAPT1, ZNF234, MORC3, BIVM, DOCK11, DNAJC24, TAB3, UBR2, SACM1L, DENND1B, ZC3H11A, WHAMMP2
